Organism: Drosophila melanogaster
Source: Gene Ontology annotations
Aspect: biological process
Evidence codes: IMP mutant phenotype

Genes annotated directly (2):
- if (inflated): involved in, IMP PMID:19903692
- mys (myospheroid): involved in, IMP PMID:19903692

Further genes annotated to more specific terms (8):
- Abi (Abelson interacting protein)
- CG10376 (uncharacterized protein)
- CG43658 (uncharacterized protein)
- Fhos (Formin homology 2 domain containing)
- RhoGAP68F (Rho GTPase activating protein at 68F)
- RhoGEF4 (Rho guanine nucleotide exchange factor 4)
- Rhp (Rhophilin)
- Rok (Rho kinase)

GO term: regulation of stress fiber assembly
Any process that modulates the frequency, rate or extent of the assembly of a stress fiber, a bundle of microfilaments and other proteins found in fibroblasts.
Identifier: GO:0051492
Synonyms: regulation of stress fibre formation
Parent terms: is a regulation of actin filament bundle assembly; is a regulation of actomyosin structure organization
Regulates: regulates stress fiber assembly
Child terms with annotated genes: positive regulation of stress fiber assembly (6); negative regulation of stress fiber assembly (2)
